Organism: Homo sapiens
Source: UniBind robust binding sites (part 1 of 5)
Method: ChIP-seq peaks with a well-placed motif match, within 1000 bases of a transcription start site; from most of the collection's experiments

Genes with a site, most supported first (12467):
FAM41C, LOC100288175, UBE2J2, ENSG00000230415, DVL1, MIB2, NADK, GNB1, GNB1-DT, PRKCZ, PRKCZ-DT, PRDM16-DT, ARHGEF16, MEGF6, TPRG1L, WRAP73, GFOD3P, KCNAB2, ICMT, ICMT-DT, ACOT7, AL031848.2, HES2, ZBTB48, KLHL21,
THAP3, CAMTA1, SLC45A1, PIK3CD, KIF1B, PGD, UBIAD1, FBXO6, AGTRAP, MTHFR, CLCN6, NPPB, TNFRSF1B, MIR7846, KAZN, TMEM51, TMEM51-AS1, DNAJC16, HSPB7, FAM131C, CPLANE2, CROCC, PADI2, RCC2, ENSG00000290096,
IFFO2, UBR4, EMC1-AS1, SLC66A1, AKR7A2, DDOST, ECE1, USP48, WNT4, ENSG00000285873, HTR1D, TCEA3, E2F2, ELOA-AS1, PITHD1, GALE, FUCA1, H3P1, MYOM3, GRHL3, STPG1, NIPAL3, MAN1C1, STMN1, MIR3917,
SLC30A2, AL391650.2, PDIK1L, LIN28A, DHDDS, ZDHHC18, NUDC, WDTC1, ENSG00000224311, RPA2, YTHDF2, ENSG00000289291, EPB41, PUM1, PEF1, ENSG00000235790, AC114488.3, ADGRB2, PTP4A2, LOC128031832, EIF3I, TMEM234, ENSG00000290045, MTMR9LP, NHSL3,
NCDN, KIAA0319L, ADPRS, MNMIP1, ZC3H12A, LITATS1, RSPO1, POU3F1, AKIRIN1, MACF1, BMP8A, PABPC4, HEYL, BMP8B, LOC101929536, MYCL, PPT1, ZMPSTE24, ENSG00000259943, CITED4, ENSG00000204060, ENSG00000287587, RIMKLA, CCDC30, P3H1,
C1orf50, ENSG00000283580, TMEM125, AL139289.3, PTPRF, ATP6V0B, ENSG00000285649, PLK3, ZSWIM5, AKR1A1, GPBP1L1, DMBX1, ATPAF1, EFCAB14, CMPK1, CDKN2C, ENSG00000290102, TTC39A, TTC39A-AS1, TXNDC12, BTF3L4, CC2D1B, AL513218.2, TUT4, LRP8,
ENSG00000225675, NDC1, MRPL37, CYB5R5, USP24, PRKAA2, FYB2, HOOK1, PATJ, ENSG00000271200, USP1, ATG4C, ALG6, RAVER2, AK4, MIER1, SERBP1, LRRC7, ERICH3, ST6GALNAC5, ZZZ3, ENSG00000233008, TTLL7, SSX2IP, MCOLN2,
SYDE2, CCN1, LRRC8B, AL596214.1, LRRC8D, ENSG00000272931, BARHL2, EPHX4, ENSG00000289483, GFI1, BCAR3, MIR760, AL049796.1, GCLM, ARHGAP29, ARHGAP29-AS1, SLC44A3, SLC44A3-AS1, CNN3, ENSG00000235501, TLCD4, TLCD4-RWDD3, PLPPR5, PLPPR5-AS1, RNPC3,
RNPC3-DT, PRMT6, STXBP3, CLCC1, WDR47, CELSR2, SORT1, PSMA5, ATXN7L2, AMIGO1, AHCYL1, KCNC4-DT, KCNC4, KCND3, LINC01750, CTTNBP2NL, MAGI3, PHTF1, TRIM33, TSPAN2, NGF, VANGL1, ATP1A1, CD58, IGSF3,
TTF2, CD101-AS1, MAN1A2, TENT5C, TENT5C-DT, LOC105378933, AL139420.2, PHGDH, SEC22B, CHD1L, CIART, ENSG00000289041, ENSG00000203804, VPS72, CGN, TDRKH, TDRKH-AS1, NPR1, JTB, JTB-DT, ATP8B2, ADAR, PMVK, AL451085.1, ENSG00000289103,
EFNA4, EFNA4-EFNA3, TRIM46, KRTCAP2, RUSC1-AS1, GON4L, SYT11, TSACC, CCT3, NTRK1, PIGM, IGSF8, F11R, TSTD1, ENSG00000270149, PPOX, ENSG00000290115, AL831711.1, NOS1AP, RGS5, NUF2, LOC127814295, MGST3, POGK, TADA1,
CD247, AL359962.3, CREG1, MPC2, DCAF6, SFT2D2, ATP1B1, RC3H1, RC3H1-DT, BRINP2, CRYZL2P, RASAL2, RASAL2-AS1, RALGPS2, FAM20B, ABL2, LHX4, CACNA1E, RGS16, LINC01686, LAMC1, LAMC2, NMNAT2, RGL1, ARPC5,
EDEM3, NIBAN1, IVNS1ABP, ENSG00000273004, RGS2, RO60, UCHL5, DENND1B, C1orf53, TMEM9, IGFN1, RABIF, ENSG00000288925, GOLT1A, ENSG00000226330, MDM4, LRRN2, TMCC2, ELK4, RAB29, AC119673.1, AVPR1B, AVPR1B-DT, RASSF5, CD55,
CR2, CR1L, CD46P1, CD46, ENSG00000203709, SYT14, SERTAD4, ENSG00000203706, ENSG00000237980, SLC30A10, EPRS1, RAB3GAP2, MARK1, C1orf115, MTARC2, MTARC1, ENSG00000286231, DISP1, TLR5, SUSD4, CNIH4, WDR26, CNIH3, CNIH3-AS2, DNAH14,
PARP1, PSEN2, ENSG00000288674, ZNF678, SNAP47, JMJD4, LOC105373289, TRIM11, H2AC25, H2BC26, RNF187, ENSG00000279306, RAB4A, RAB4A-AS1, ABCB10, URB2, TAF5L, GALNT2, C1orf198, ENSG00000223393, TTC13, ARV1, TRIM67, EGLN1, SIPA1L2,
PCNX2, ENSG00000251508, MAP3K21, SLC35F3, TARBP1, TBCE, LOC124904559, LYST, CHRM3, AL359764.2, FH, OPN3, CHML, AL133390.1, PLD5, ZBTB18, KIF26B-AS1, SCCPDH, ZNF695, LINC02897, ZNF496, ZNF672, ZNF692, ZNF692-DT, GTPBP4,
AL359878.1, WDR37, ADARB2, LOC124902532, PFKP, IL15RA, TAF3, CELF2, USP6NL, USP6NL-AS1, PROSER2, DHTKD1, CAMK1D, OPTN, CCDC3, ENSG00000289266, ENSG00000227175, BEND7, DCLRE1C, ACBD7, C1QL3, AL353576.1, ARL5B, NEBL, ENSG00000231920,
SPAG6, PIP4K2A, ENSG00000236894, LRRC37A6P, ENSG00000290843, RAB18, ODAD2, AL390866.1, SVIL, ZNF438, AL359546.1, LOC124906892, ENSG00000289412, ENSG00000286409, ITGB1, ITGB1-DT, PARD3, ENSG00000226386, CUL2, ZNF25, ZNF25-DT, RASGEF1A, HNRNPF, MARCHF8, GPRIN2,
ARHGAP22, SGMS1, PHYHIPL, CCDC6, RTKN2, EGR2, JMJD1C, JMJD1C-AS1, REEP3, ATOH7, TSPAN15, FAM241B, COL13A1, NPFFR1, PALD1, PCBD1, ANXA7, NDST2, ENSG00000272916, CAMK2G, PLAU, ADK, AP3M1, VDAC2, ZNF503-AS2,
LRMDA, AC010997.2, KCNMA1, PRXL2A, NRG3, AL096706.1, BMPR1A, PTEN, KLLN, MLDHR, RNLS, ENSG00000289952, STAMBPL1, HTR7, PCGF5, FGFBP3, FGFBP3-AS1, IDE, KIF11, EXOC6, CYP26A1, FFAR4, NOC3L, PAWRP1, ALDH18A1,
CCNJ, PIK3AP1, SLIT1, PI4K2A, GOLGA7B, GOLGA7B-DT, GOT1, GOT1-DT, ENTPD7, AL133353.1, COX15, CUTC, ENSG00000285932, BLOC1S2, SEMA4G, LZTS2, SFXN3, PDZD7, KAZALD1, KAZALD1-DT, LBX1, POLL, DPCD, FBXW4, AC010789.2,
NFKB2, CUEDC2, SLC68A1, TRIM8, ENSG00000272933, ARL3, SFXN2, ENSG00000166272, BORCS7, ENSG00000270316, AL358790.1, PDCD11, ATP5MK, SLK, ENSG00000289744, LOC102724351, SFR1, DUSP5, ADRA2A, GPAM, NHLRC2, DCLRE1A, VWA2, AFAP1L2, LOC101927692,
ATRNL1, GFRA1, HSPA12A, SHTN1, AC023283.1, SLC18A2, FAM204A, LINC00867, CACUL1, NANOS1, LINC03036, RGS10, MCMBP, ATE1, ENSG00000226864, NSMCE4A, PLEKHA1, FAM24B, C10orf88B, PSTK, IKZF5, ACADSB, BCCIP, UROS, PTPRE,
ENSG00000235010, STK32C, LRRC27, ADGRA1, ENSG00000256925, UTF1, MIR202HG, MIR202, CALY, SIGIRR, DEAF1, TMEM80, TALDO1, CRACR2B, TSPAN4, TOLLIP, TOLLIP-DT, BRSK2, CTSD, AC068580.1, ENSG00000250644, IGF2-AS, IGF2, KCNQ1, TRPM5,
NUP98, TRIM21, ENSG00000291144, CCKBR, AC091564.5, SYT9, PPFIBP2, SYT9-AS1, STK33, NRIP3, NRIP3-DT, SBF2, GALNT18, MICAL2, RASSF10, BTBD10, AC021269.3, PLEKHA7, ENSG00000290957, NUCB2, KCNJ11, TSG101, ENSG00000289499, PRMT3, ENSG00000171714,
SVIP, AC006299.1, ANO3, ENSG00000254819, RCN1, PRRG4, TCP11L1, FBXO3, LINC02722, LMO2, ELF5, PDHX, APIP, IFTAP, RAG2, HSD17B12, EXT2, CD82, TSPAN18, TP53I11, ENSG00000254427, MAPK8IP1, LARGE2, AC116021.1, NR1H3,
ACP2, NUP160, TKFC, DDB1, CPSF7, SDHAF2, ENSG00000256591, FADS2, FADS3, ASRGL1, AP003306.2, PLAAT3, RTN3, MARK2, NAA40, OTUB1, MACROD1, STIP1, ENSG00000289486, TRPT1, NUDT22, PPP1R14B, PPP1R14B-AS1, LINC02724, RASGRP2,
PYGM, SF1, ENSG00000269038, EHD1, ARL2, ARL2-SNX15, AP003068.1, TM7SF2, AP003068.3, ZNHIT2, ENSG00000278952, TIGD3, ENSG00000289231, MAP3K11, AP5B1, CFL1, FOSL1, BANF1, EIF1AD, GAL3ST3, SF3B2, B4GAT1, B4GAT1-DT, SLC29A2, MRPL11,
DPP3, ENSG00000255517, SPTBN2, TOP6BL, SYT12, SSH3, POLD4, AP003419.2, CORO1B, CDK2AP2, ENSG00000289343, NDUFV1, NDUFV1-DT, NUDT8, LRP5, MRGPRF-AS1, FGF19, FADD, PPFIA1, ENSG00000289074, DHCR7, DHCR7-DT, P2RY2, LOC124902709, ARHGEF17,
PLEKHB1, RAB6A, AP002770.1, PAAF1, COA4, UCP2, AP003717.4, GDPD5, MAP6, DGAT2, DGAT2-DT, AQP11, GAB2, PRCP, DDIAS, ME3, PRSS23, FZD4-DT, TMEM135, RAB38, MRE11, ANKRD49, PIWIL4-AS1, SRSF8, ENSG00000245552,
FAM76B, CEP57, MIR1260B, BIRC3, TMEM123, TMEM123-DT, GRIA4, MSANTD4, AASDHPPT, KBTBD3, SLC35F2, CUL5, AP003307.1, ACAT1, EXPH5, ZC3H12C, CFAP68, FDXACB1, ENSG00000258529, DIXDC1, DLAT, TIMM8B, SDHD, ENSG00000255292, ZBTB16,
CADM1, BUD13, BUD13-DT, PCSK7, RNF214, IL10RA, ATP5MG, AP001267.1, ENSG00000285827, TMEM25, TTC36-AS1, RPS25, TRAPPC4, ENSG00000283704, H2AX, DPAGT1, NLRX1, MCAM, POU2F3, TLCD5, ARHGEF12, SORL1, SORL1-AS1, LOC124900305, GRAMD1B,
ENSG00000255045, ENSG00000149557, LOC403312, KCNJ5, TMEM45B, ST14, ADAMTS8, ADAMTS15, NTM, IGSF9B, ACAD8, THYN1, GLB1L2, WNT5B, TIGAR, CD9, PLEKHG6, SCNN1A, LTBR, ENSG00000255966, ACRBP, ZNF384, ENSG00000289303, GPR162, ENO2,
CLSTN3, RBP5, AC018653.3, M6PR, LOC374443, BORCS5, LOH12CR2, FAM234B, EMP1, PLBD1, PLBD1-AS1, PTPRO, EPS8, RECQL, GOLT1B, DNAI7, ETFRF1, TM7SF3, STK38L, BMAL2, PTHLH, TMTC1, ENSG00000276431, AC023511.1, IPO8,
AC012673.1, CAPRIN2, LINC00941, AC010198.1, BICD1, BICD1-AS1, FGD4, PKP2, SYT10, KIF21A, LRRK2, LINC01779, CNTN1, GXYLT1, PRICKLE1, SLC38A1, SLC48A1, HDAC7, TMEM106C, ENSG00000279840, ASB8, ADCY6, ADCY6-DT, CACNB3, RND1,
ARF3, ENSG00000272822, FMNL3, BCDIN3D, LINC02395, LIMA1, SCN8A, NR4A1, ATG101, KRT80, KRT87P, KRT8, KRT18, TNS2-AS1, LOC122455340, PDE1B, PPP1R1A, ITGA7, ERBB3, ZC3H10, MARCHF9, METTL1, EEF1AKMT3, ENSG00000257921, LRIG3,
LRIG3-DT, TAFA2, USP15, MIR6125, PPM1H, Y_RNA, RASSF3, RASSF3-AS1, TBC1D30, GNS, ENSG00000288591, HELB, RAP1B, ENSG00000289173, NUP107, LOC100507250, MDM2, YEATS4, RAB3IP, RAB3IP-DT, PTPRB, RAB21, PAWR, ENSG00000258048, AC010201.3,
ENSG00000139323, GALNT4, POC1B-GALNT4, ENSG00000270344, EEA1, SOCS2, SOCS2-AS1, PLXNC1, VEZT, FGD6, USP44, NTN4, LTA4H, AC007656.2, ANKS1B, AC078916.1, ACTR6, ENSG00000257489, GOLGA2P5, GAS2L3, C12orf42, TDG, UQCC6, ENSG00000288744, NFYB,
SLC41A2, RIC8B, ENSG00000257545, PRDM4, ASCL4, ENSG00000258072, FICD, LINC01498, FOXN4, MVK, MMAB, GLTP, AC007834.1, ANAPC7, PPTC7, CUX2, ERP29, TMEM116, HECTD4, TPCN1, LINC00173, TESC, ENSG00000258285, FBXO21, KSR2,
PRKAB1, PRKAB1-AS1, BICDL1, SPPL3, ENSG00000286493, P2RX4, CAMKK2, KDM2B, BCL7A, LRRC43, VPS33A, ENSG00000256861, CLIP1, ABCB9, DDX55, ATP6V0A2, CCDC92, AC068790.6, SCARB1, BRI3BP, SLC15A4, ENSG00000279283, PUS1, ENSG00000255992, AC137590.2,
EP400P1, FBRSL1, PGAM5, ZNF26, ST6GALNAC4P1, ZMYM5, AL355001.2, GJA3, GJB2, GJB6, CRYL1, IL17D, AL161772.1, LATS2, MICU2, FGF9, ENSG00000289860, TNFRSF19, SPATA13, PARP4, ATP12A, AL391560.2, MTMR6, GTF3A, MTIF3,
ENSG00000289827, LNX2, ENSG00000186184, FLT3, SLC46A3, SLC7A1, N4BP2L1, KL, STARD13, NBEA, MAB21L1, RFXAP, UFM1, LINC00571, FREM2, PROSER1, NHLRC3, VWA8, VWA8-AS1, TNFSF11, CCDC122, LACC1, SERP2, ERICH6B, MED4,
RB1, RB1-DT, FNDC3A, AL161421.1, CAB39L, SETDB2, DLEU2, AL137060.3, WDFY2, NEK5, LOC101929657, AL445288.1, KLF5, UCHL3, ENSG00000261553, LMO7, SLAIN1, MIR3665, RBM26, NDFIP2, NDFIP2-AS1, TGDS, LINC00391, IPO5, FARP1,
STK24, SLC15A1, UBAC2, UBAC2-AS1, GGACT, TMTC4, ENSG00000289594, NALCN, FGF14-IT1, FGF14-AS2, EFNB2, AL359436.1, LIG4, NAXD, CARS2, ARHGEF7, ARHGEF7-AS2, SOX1, TUBGCP3, ATP11A, ENSG00000274922, MCF2L, ENSG00000235280, ENSG00000289354, PCID2,
CUL4A, LAMP1, GRTP1, CHAMP1, PIP4P1, PNP, SALL2, MRPL52, LRP10, BCL2L2, PPP1R3E, PABPN1, ZFHX2, CARMIL3, PSME1, TM9SF1, ENSG00000288820, RABGGTA, AL096870.6, AL096870.8, DHRS1, NOP9, CIDEB, LTB4R, LTB4R2,
NFATC4, COCH, RNU6-7, AL161665.2, EAPP, PPP2R3C, PRORP, ENSG00000258790, NFKBIA, FOXA1, TTC6, FBXO33, LOC105370460, LRR1, RPS29, L2HGDH, DMAC2L, NIN, PYGL, TRIM9, FERMT2, AL352979.4, DDHD1, DDHD1-DT, CDKN3,
CGRRF1, GCH1, KTN1, KTN1-AS1, NAA30, ACTR10, DACT1, PPM1A, SIX6, CDC50B, PRKCH, PRKCH-AS1, HIF1A-AS3, ENSG00000186369, AL390816.2, WDR89, LOC105370532, ESR2, AKAP5, SPTB, ENSG00000288779, FNTB, MAX, FUT8, TMEM229B,
PLEKHH1, ARG2, ZFP36L1, ENSG00000289626, ACTN1, EXD2, AL359317.1, PLEKHD1, AL157996.2, MAP3K9, MAP3K9-DT, RGS6, DPF3, ENSG00000133961, AC005225.2, COQ6, FAM161B, RPS6KL1, ENSG00000289340, FOS, CIPC, ENSG00000259164, STON2, EML5, FOXN3,
FOXN3-AS1, TDP1, ENSG00000275198, ENSG00000287663, RPS6KA5, CCDC88C, CCDC88C-DT, CPSF2, NDUFB1, RIN3, GOLGA5, DICER1, DICER1-AS1, ATG2B, GSKIP, AK7, CCDC85C, AL160313.1, EVL, DEGS2, SLC25A29, LOC105370670, PPP2R5C, ENSG00000289049, HSP90AA1,
WDR20, BAG5, COA8, ENSG00000256500, ZFYVE21, XRCC3, PPP1R13B, PPP1R13B-DT, MIR4710, ZBTB42, CEP170B, CLBA1, NUDT14, ENSG00000257622, BTBD6, BRF1, PACS2, ENSG00000279495, CRIP2, NIPA1, KATNBL1, SLC12A6, LPCAT4, RASGRP1, THBS1,
INAFM2, IVD, BAHD1, RAD51, SPINT1, SPINT1-AS1, RHOV, ENSG00000274798, ENSG00000251161, DLL4, OIP5, NUSAP1, ITPKA, MGA, MAPKBP1, CAPN3, TTBK2, TMEM62, CCNDBP1, AC068724.1, LOC124903478, TUBGCP4, ZSCAN29, TP53BP1, MAP1A,
SERF2, FRMD5, GOLM2, ENSG00000289277, GATM, AC025580.3, ENSG00000179362, SLC30A4, SQOR, SEMA6D, SLC12A1, MYEF2, CTXN2, FBN1, FBN1-DT, SECISBP2L, SLC27A2, USP8, SPPL2A, LYSMD2, TMOD2, MYO5C, MYO5A, ATOSA, ENSG00000287500,
CCPG1, PIERCE2, AC025271.4, ALDH1A2, ENSG00000259285, MINDY2, MINDY2-DT, FAM81A, RORA, AC009560.1, VPS13C, ENSG00000259251, C2CD4A, C2CD4B, TLN2, LACTB, AC007950.2, USP3, SNX22, ANKDD1A, PARP16, DPP8, DENND4A, MAP2K1, MAP2K5,
MAP2K5-DT, CORO2B, ANP32A, UACA, LRRC49, PKM, PARP6, ADPGK, ADPGK-AS1, HCN4, CD276, ARID3B, CLK3, AC100835.1, SCAMP2, SCAMP5, PRMT2IP, AC105137.2, ENSG00000246877, TMEM266, SCAPER, HMG20A, IDH3A, HYKK, CHRNA5,
CHRNB4, CTSH, TMED3, MTHFS, AC015871.7, ZFAND6, MEX3B, CPEB1, CPEB1-AS1, AP3B2, WHAMM, HOMER2, TM6SF1, AC024270.5, ADAMTSL3, ENSG00000259404, ENSG00000259609, ENSG00000291062, MRPS11, MRPL46, ISG20, LOC105371031, TICRR, MESP1, AP3S2,
GDPGP1, CIB1, ENSG00000284626, ENSG00000275674, CRTC3, FURIN, MAN2A2, HDDC3, UNC45A, PRC1, SV2B, AC127520.1, FAM174B, ENSG00000272888, ENSG00000258611, RGMA, LETR1, ARRDC4, ENSG00000259424, LUNAR1, SYNM, ENSG00000259475, MEF2A, ADAMTS17, PCSK6,
TM2D3, ENSG00000289028, TARS3, FAM234A, PGAP6, RPL23AP5, RAB40C, METTL26, MCRIP2, ANTKMT, UBE2I, AC120498.9, UNKL, JPT2, MRPS34, EME2, NUBP2, SPSB3, HAGH, FAHD1, MSRB1, NOXO1, ABCA3, ABCA17P, TBC1D24,
AC106820.4, ATP6V0C, ENSG00000259784, AMDHD2, MIR3178, PAQR4, ENSG00000289281, BICDL2, LOC124903629, ZNF205, NAA60, ENSG00000263212, TRAP1, CREBBP, LINC01569, MGRN1, DNAAF8, ANKS3, PPL, METTL22, ENSG00000140650, TMEM186, CARHSP1, CARHSP1-DT, USP7-AS1,
GRIN2A, SOCS1, LITAF, RSL1D1, ENSG00000263307, GSPT1, SNX29, NPIPB2, CPPED1, MIR193BHG, COQ7, COQ7-DT, TMC5, AC130456.4, GDE1, GPRC5B, REXO5, ERI2, CRYM, ABCA15P, SMG1P3, ENSG00000291073, UQCRC2, AC092119.2, POLR3E,
CDR2, SCNN1G, ENSG00000262587, LCMT1P1, AC133552.5, XPO6, SBK1, LOC124903670, SH2B1, AC133550.3, RABEP2, SPNS1, ENSG00000261067, PRRT2, ENSG00000238045, ENSG00000280893, CDIPT, CDIPTOSP, AC120114.2, KCTD13, ENSG00000247735, DOC2A, ZNF48, ENSG00000280137, ZNF688,
AC002310.2, ENSG00000288983, PRR14, RNF40, CFAP119, SETD1A, AC135048.3, STX4, MYLK3, HDIP1, GPT2, NETO2, PHKB, ITFG1, BRD7, AC007493.2, CHD9, AKTIP, IRX5, ENSG00000289307, AMFR, MT3, MT1E, MT1F, NUP93,
NUP93-DT, CPNE2, RSPRY1, PSME3IP1, ARL2BP, AC009090.3, CIAPIN1, COQ9, KATNB1, ENSG00000288753, USB1, ZNF319, MMP15, CFAP20, ENSG00000260927, NDRG4, GOT2, ENSG00000245768, CDH8, BEAN1, CA7, CIAO2B, CES2, CES4A, ENSG00000289415,
PHAF1, TRADD, FBXL8, FHOD1, CARMIL2, ACD, PARD6A, TSNAXIP1, RANBP10, EDC4, NFATC3, ESRP2, CDH3, CDH3-AS1, HAS3, PDF, NIP7, COG8, WWP2, FCSK, VAC14, MARVELD3, AC009097.2, PHLPP2, DHODH,
ZFHX3, PSMD7, PSMD7-DT, FA2H, ENSG00000291051, NUDT7, CDYL2, ATMIN, ENSG00000260213, C16orf46, ENSG00000245059, GAN, ENSG00000289067, NECAB2, HSDL1, DNAAF1, KLHL36, USP10, KIAA0513, ENSG00000289551, GSE1, GINS2, COX4I1, EMC8, MTHFSD,
FLJ30679, MAP1LC3B, JPH3, LOC124903750, KLHDC4, SNAI3, RNF166, CTU2, PIEZO1, GALNS, TRAPPC2L, SLC22A31, CPNE7, SPATA2L, VPS9D1, ZNF276, TUBB3, DEF8, CENPBD1P, AFG3L1P, DBNDD1, DRC4, VPS53, TLCD3A, GLOD4,
MRM3, INPP5K, PITPNA-AS1, MIR212, MIR132, SGSM2, CLUH, AC005696.1, CAMKK1, ATP2A3, CYB5D2, SMTNL2, ARRB2, MINK1, SPAG7, AC004771.4, CAMTA2, AC004771.3, ENSG00000262678, KIF1C, INCA1, ZNF232-AS1, ZNF232, ZNF594, ZNF594-DT,
NUP88, RPAIN, C1QBP, MIS12, WSCD1, SLC16A11, CLDN7, ENSG00000262302, GPS2, PLSCR3, CHRNB1, TNFSF12, TNFSF12-TNFSF13, WRAP53, ENSG00000214999, VAMP2, ENSG00000263620, CTC1, MYH10, MFSD6L, ZNF18, ENSG00000289910, MYOCD, ARHGAP44, ARHGAP44-AS1,
ELAC2, HS3ST3A1, TEKT3, TTC19, ZSWIM7, NCOR1, CENPV, LRRC75A, MED9, RASD1, MIEF2, PRPSAP2, SACK1G, ALDH3A2, ALDH3A1, SPECC1, SPECC1-DT, TMEM11, TMEM11-DT, NATD1, KSR1, TMEM97, SLC46A1, AC015917.2, FLOT2,
AC024267.6, ABHD15, AC104564.4, SSH2, AC023389.1, EFCAB5, SLC6A4, AC005562.1, ENSG00000248121, ENSG00000290395, ADAP2, RNF135, AC138207.4, RAB11FIP4, RHOT1, LNCMB1, C17orf75, PSMD11, AC079336.1, AC079336.4, ENSG00000279781, ASIC2, TMEM132E, TMEM132E-DT, ENSG00000264174,
RFFL, SLFN5, AC022916.1, ENSG00000289211, ENSG00000267312, RDM1P5, FBXL20, AC005288.1, MIEN1, GRB7, KRT19, JUP, P3H4, FKBP10, NT5C3B, ZNF385C, STAT5B, STAT5A, STAT3, AC100793.2, PTGES3L-AARSD1, RUNDC1, PTGES3L, ETV4, MPP3,
ENSG00000261514, PYY, NAGS, SLC25A39, LOC124904009, MEIOC, HEXIM1, AC142472.1, HEXIM2-AS2, FMNL1, ENSG00000267121, ENSG00000267278, SPATA32, NPEPPS, CDK5RAP3, NFE2L1, SNX11, SKAP1, TTLL6, IGF2BP1, B4GALNT2, NGFR, ITGA3, PICART1, RSAD1,
ABCC3, SPAG9, TOM1L1, DGKE, C17orf67, AKAP1, AKAP1-DT, GDPD1, TUBD1, RPS6KB1, HEATR6, ENSG00000267416, MARCHF10, MARCHF10-DT, CYB561, ACE, STRADA, TEX2, AMZ2P1, RGS9, C17orf58, ARSG, PRKAR1A, FAM20A, KCNJ2,
KCNJ2-AS1, ENSG00000227036, SLC39A11, KIF19, NHERF1, ENSG00000266036, MIR3615, NAT9, SLC38A12, FDXR, HID1, ARMC7, JPT1, MIF4GD, MIF4GD-DT, SLC25A19, GRB2, MIR3678, LLGL2, ITGB4, MRPL38, ACOX1, TEN1, TEN1-CDK3, PRPSAP1,
RHBDF2, ST6GALNAC2, JMJD6, METTL23, SEPTIN9, SYNGR2, LINC01993, SOCS3, SOCS3-DT, USP36, TIMP2, CEP295NL, AC100788.1, RNF213, AC120024.1, NPTX1, CHMP6, LMTK1, CEP131, TEPSIN, NDUFAF8, TMEM105, AC110285.5, AC139149.1, FAAP100,
MCRIP1, SIRT7, MAFG, RFNG, GPS1, HEXD, OGFOD3, FOXK2, USP14, THOC1, ENSG00000263884, AP000894.3, EPB41L3, L3MBTL4, ENSG00000266149, MTCL1, GACAT2, ANKRD12, NDUFV2-AS1, GNAL, IMPA2, PRELID3A, SEH1L, GREB1L, ESCO1,
ABHD3, AC091588.1, CABLES1, RMC1, TTC39C, CABYR, CDH2, B4GALT6, AC017100.1, TRAPPC8, AC009831.1, RNF138, ENSG00000265008, NOL4, AC104985.1, DTNA, MAPRE2, ZNF396, RPRD1A, ELP2, SLC39A6, ENSG00000288917, MOCOS, COSMOC, FHOD3,
LOC124904288, EPG5, ATP5F1A, ZBTB7C, DYM, LIPG, MYO5B, MBD1, ME2, ATP8B1, NEDD4L, SEC11C, RAX, CCBE1, CDH20, RELCH, PIGN, BCL2, VPS4B, HMSD, SERPINB8, LOC105372165, ENSG00000263958, FBXO15, CYB5A,
MBP, GALR1, HSBP1L1, TXNL4A, SHC2, KISS1R, ARHGAP45, CIRBP, PWWP3A, GAMT, MEX3D, AC012615.1, MKNK2, AP3D1, GADD45B, THOP1, TLE5, NFIC, DOHH, MFSD12, AC005786.2, TJP3, NMRK2, PIAS4, SIRT6,
ANKRD24, PLIN5, MYDGF, SAFB2, SAFB, NRTN, RANBP3, RANBP3-DT, ENSG00000284490, SLC25A23, CRB3, TNFSF9, ZNF557, MBD3L3, INSR, PNPLA6, ENSG00000268614, CAMSAP3, STXBP2, AC008763.1, PRR36, CTXN1, ENSG00000269139, TIMM44, AC010336.8,
CERS4, CD320, ANGPTL4, MARCHF2, HNRNPM, ENSG00000279827, FBXL12, UBL5, PIN1, PIN1-DT, OLFM2, PPAN, PPAN-P2RY11, TYK2, KEAP1, ATG4D, YIPF2, TIMM29, ELAVL3, ZNF653, ENSG00000267477, ZNF799, ENSG00000268744, ZNF443, ENSG00000268870,
PRDX2, THSD8, MAST1, AC011446.3, ZSWIM4, BRME1, CC2D1A, MISP3, MIR1199, PRKACA, LOC124904642, ASF1B, ADGRL1-AS1, PKN1, GIPC1, ADGRE3, ZNF333, EPHX3, TMEM38A, USE1, OCEL1, NR2F6, ANO8, GTPBP3, MAP1S,
FCHO1, RPL18A, MAST3, RAB3A, AC005759.1, PDE4C, PGPEP1, SSBP4, ISYNA1, KXD1, TMEM59L, KLHL26, CRTC1, COMP, ENSG00000213999, SUGP1, MAU2, ATP13A1, ZNF14, VSTM2B, VSTM2B-DT, C19orf12, ENSG00000289030, TSHZ3, ENSG00000267662,
RGS9BP, NUDT19, ENSG00000267475, RHPN2, CEBPA, AC008738.5, CEBPA-DT, CEBPG, PDCD2L, ZNF302, LSR, APLP1, AF038458.2, TBCB, POLR2I, ENSG00000279504, CAPNS1, LINC00665, ZNF382, ZNF567, ENSG00000225975, ZNF790, ZNF345, ENSG00000291239, ZNF420,
AC010632.1, ZFP30, SPINT2, GGN, SPRED3, TSLIG3C, MAP4K1-AS1, ACTN4, DYRK1B, AKT2, PLD3, SERTAD1, AC010271.2, BLVRB, SPTBN4, LTBP4, CYP2S1, DEDD2, GSK3A, ENSG00000279539, MEGF8, PHLDB3, ZNF575, ETHE1, CADM4,
ZNF225-AS1, ZNF225, ZNF233, ZNF180, MIR8085, GEMIN7, NKPD1, MARK4, KLC3, ERCC1, ENSG00000267395, RSPH6A, NOVA2, PNMA8C, TMEM160, BBC3, CCDC9, AC008532.1, LMTK3, DBP, FUT2, FUT1, BCAT2, BAX, LIN7B,
FCGRT, IL4I1, ATF5, NUP62, GARIN5A, EMC10, ZNF761, TPM3P9, PRKCG, CACNG6, DNAAF3, PPP6R1, HSPBP1, KMT5C, TMEM238, ZNF524, ZNF580, ZNF581, ZFP28, ZFP28-DT, ZNF543, ZNF772, ENSG00000268163, ENSG00000268266, ZNF552,
ZSCAN18, A1BG-AS1, RPS5, MIR4754, FAM110C, SH3YL1, ACP1, ALKAL2, ENSG00000228799, SNTG2-AS1, EIPR1, ENSG00000289136, ID2, ID2-AS1, ITGB1BP1, CPSF3, IAH1, ADAM17, ENSG00000271855, TAF1B, GRHL1, HPCAL1, ODC1, SNORA80B, ENSG00000257135,
ATP6V1C2, KCNF1, RDH14, OSR1, LDAH, MFSD2B, ITSN2, EFR3B, KCNK3, KHK, CGREF1, SLC5A6, ATRAID, LOC105374378, FOSL2, FOSL2-AS1, PPP1CB, LOC100505774, WDR43, CLIP4, LCLAT1, SPAST, SLC30A6, SLC30A6-DT, TTC27,
ENSG00000119812, QPCT, ENSG00000285925, CDC42EP3, RMDN2, CYP1B1, CYP1B1-AS1, TMEM178A, PREPL, CAMKMT, LINC01833, ENSG00000274547, AC093833.1, AC009236.2, EPAS1, SOCS5, ENSG00000222005, TTC7A, MCFD2, CALM2, ENSG00000273269, EPCAM, KCNK12, PPP1R21, ENSG00000272663,
CHAC2, EML6, CCDC85A, LOC100129434, BCL11A, B3GNT2, MDH1, WDPCP, LGALSL, ENSG00000223935, AFTPH, ENSG00000260101, SLC1A4, CEP68, LINC02245, ACTR2, ENSG00000273763, GMCL1, MXD1, AC016700.3, TIMCC, AC022201.2, ADD2, TEX261, LOC105374796,
ENSG00000258881, NAGK, AC007881.3, DYSF, ENSG00000289615, EMX1, FBXO41, STAMBP, TET3, AC073046.1, RTKN, MOGS, AC005041.5, TTC31, CCDC142, TLX2, AUP1, HTRA2, DOK1, M1AP, SEMA4F, MRPL19, GCFC2, AC005034.6, CTNNA2,
KCMF1, ENSG00000290085, GGCX, VAMP8, TMEM150A, ST3GAL5, ENSG00000232504, REEP1, FOXI3, EIF2AK3, EIF2AK3-DT, ZNF892, ENSG00000289370, TMEM127, AC021188.1, ARID5A, CNNM3, ENSG00000289135, ANKRD39, SEMA4C, ACTR1B, LOC124900516, INPP4A, MGAT4A, CRACDL,
TSGA10, AC079447.1, C2orf15, LIPT1, ENSG00000273155, LONRF2, TBC1D8, TBC1D8-AS1, CNOT11, CREG2, SLC9A2, TGFBRAP1, LIMS1, CCDC138, SH3RF3, ENSG00000259863, ANAPC1, TMEM87B, AC093675.1, ZC3H8, POLR1B, CCDC93, ENSG00000279227, INSIG2, STEAP3,
C2orf76, DBI, PTPN4, TMEM185B, INHBB, TFCP2L1, RNU4ATAC, ENSG00000265451, BIN1, ERCC3, AC068282.1, LIMS2, SFT2D3, SAP130, LINC02572, ENSG00000286957, AMER3, LOC124907890, FAM168B, PLEKHB2, LYPD1, TMEM163, ENSG00000287463, CXCR4, LRP1B,
QTMAN, ORC4, MBD5, EPC2, LYPD6B, LYPD6, NMI, STAM2, AC079790.2, ARL6IP6, PRPF40A, RPRM, NR4A2, ACVR1C, WDSUB1, TBR1, IFIH1, GCA, GRB14, COBLL1, AC019197.1, GALNT3, SCN9A, LRP2, PPIG,
PHOSPHO2, CFAP210, ENSG00000213160, UBR3, GORASP2, METAP1D, ITGA6, AC078883.2, RAPGEF4, RAPGEF4-AS1, MAP3K20, OLA1, ENSG00000280414, CIRSR, SCRN3, CHN1, HOXD1, HAGLR, MIR7704, MTX2, NFE2L2, AC079305.1, AGPS, AGPS-DT, PDE11A,
PRKRA, PJVK, PLEKHA3, CWC22, DNAJC10, FRZB, AKAP19, MFSD6, NAB1, AC006460.2, TMEFF2, STK17B, ANKRD44, ENSG00000225979, MOB4, MARS2, BOLL, PLCL1, FTCDNL1, NDUFB3, HYCC2, CFLAR, PARD3B, ENSG00000225216, INO80D,
ENSG00000227946, ZDBF2, ADAM23, METTL21A, CCNYL1, FZD5, PLEKHM3, PTH2R, ACADL, ERBB4, IKZF2, AC079610.1, BARD1, SNHG31, IGFBP2, BCS1L, ZNF142, TTLL4, CDK5R2, MIR375, CFAP65-AS1, MIR3131, CNPPD1, ENSG00000290093, TUBA4A,
TUBA4B, MIR153-1, CT75, SGPP2, ACSL3, AP1S3, COL4A4, COL4A3, MFF, MFF-DT, AGFG1, MIR5703, DNER, PTMA, NPPC, DIS3L2, AC068134.2, GIGYF2, DGKD, ARL4C, AGAP1, LRRFIP1, ILKAP, HES6, HDAC4,
RNPEPL1, CAPN10, CAPN10-DT, KIF1A, PASK, PPP1R7, BOK, LOC105373974, ING5, C20orf96, TRIB3, PSMF1, AL110114.1, SNPH, FKBP1A, ENSG00000274322, MIR6869, SIRPA, AL117335.1, PDYN-AS1, LZTS3, DDRGK1, CDC25B, CENPB, ADRA1D,
AL133396.2, RASSF2, SLC23A2, CRLS1, MCM8-AS1, PLCB4, ANKEF1, AL161938.1, BTBD3, ISM1, SEL1L2, MACROD2, KIF16B, BFSP1, DZANK1, POLR3F, SEC23B, DTD1, CFAP61, CRNKL1, RALGAPA2, THBD, CST3, APMAP, AL035661.2,
ENTPD6, ABHD12, GINS1, NANP, ZNF337-AS1, ENSG00000227195, MIR663A, BCL2L1, PDRG1, NOL4L, MAPRE1, AHCY, GGT7, MMP24, GDF5, CEP250, EPB41L1, TGIF2, DLGAP4-AS1, TGIF2-RAB5IF, SAMHD1, RBL1, AL136172.1, ACTR5, LPIN3,
L3MBTL1, IFT52, Z98752.4, MYBL2, JPH2, ADA, RIMS4, PABPC1L, TOMM34, STK4, STK4-DT, RBPJL, DBNDD2, NCOA5, SLC35H1, LOC124904917, SLC13A3, SNAI1, CEBPB, PARD6B, BCAS4, NFATC2, ATP9A, ZFP64, RBM38,
ENSG00000218018, ENSG00000215440, GNAS, PRELID3B, PHACTR3, CDH4, TAF4, MIR3195, LSM14B, MTG2, ENSG00000289537, ENSG00000130703, RPS21, RPS21-DT, GATA5, SLCO4A1, AL357033.1, DIDO1, GID8, YTHDF1, NKAIN4, FLJ16779, STMN3, ARFRP1, ZGPAT,
ENSG00000273154, ZNF512B, SAMD10, RBM11, USP25, CXADR, CHODL, APP, APP-DT, ADAMTS5, EVA1C, CFAP298, CFAP298-TCP10L, OLIG1, AP000282.1, IFNAR2, IFNAR2-IL10RB, IFNAR1, ENSG00000289238, ENSG00000237945, CLIC6, ENSG00000159216, CBR3-AS1, DOP1B, CLDN14-AS1,
ENSG00000289221, AP000697.1, HLCS, TTC3, PIGP, VPS26C, AP001412.1, ETS2, DSCAM, FAM3B, ENSG00000184012, C2CD2, ZNF295-AS1, ZBTB21, ABCG1, RSPH1, RSPH1-DT, SLC37A1, PKNOX1, HSF2BP, RRP1B, CSTB, AGPAT3, CFAP410, AP001062.2,
ADARB1, SSR4P1, COL18A1, PRMT2, HDHD5, HDHD5-AS1, CECR2, BID, MICAL3, USP18, SLC25A1, HIRA, MRPL40, C22orf39, UFD1-AS1, GNB1L, RTL10, ENSG00000289960, COMT, ARVCF, TANGO2, PRODHLP, KLHL22, MED15, SNAP29,
PI4KA, SLC7A4, ENSG00000291240, BCRP2, ENSG00000284630, YPEL1, MAPK1, PPM1F, IGLV6-57, ZNF70, CABIN1, KIAA1671, ASPHD2, TTC28, RASL10A, AP1B1, ENSG00000290778, NEFH, AC000035.1, MTMR3, LOC105372988, LIF, LIF-AS2, SEC14L6, GAL3ST1

Transcription factor: SNAI2 (snail family transcriptional repressor 2)
